# Increased level of galactitol in urine

Organism: Homo sapiens
Source: Human Phenotype Ontology gene annotations

An increase in the level of galactitol in the urine.

Genes with this phenotype in their diseases (2):
- GALK1 (galactokinase 1): Galactokinase deficiency (ORPHA:79237, very frequent)
- GALT (galactose-1-phosphate uridylyltransferase): classic galactosemia (OMIM:230400)

Identifier: HP:0410062
Parent terms: is a Abnormal urine carbohydrate level
